Organism: Homo sapiens
Source: Enrichr library Enrichr Users Contributed Lists 2020
Set type: gene lists contributed by users
Resource: https://maayanlab.cloud/Enrichr

Genes (1099):
KCNK2, SLC39A5, EPGN, ARHGAP20, XDH, SYCN, TRAT1, ZBP1, SLC68A2P, FFAR2, IL18BP, HOGA1, COLEC10, SLC7A9, PSG7, EVX2, NMNAT2, INSRR, ENPP3, PDE3A, DEFA5, SULT1A4, PSMB9, SMIM31, TNFRSF4,
CXCL12, IL10, SLC17A7, SST, GZMA, DCLK3, MANEAL, CFB, IYD, PMCH, IGKV3-15, RIMBP3B, C4B_2, ASPG, RAB38, NPB, SHH, DIO3OS, GJB3, CDH26, NDN, RDH16, SLC25A34, RNASE6, SCRT1,
CFAP52, CACNA2D2, CLDN15, PRDX6, PRRT2, MEP1A, PKIA, MEIOC, GGH, CACNA2D3, CKMT2, PIGR, SLC26A2, NTN5, ADM2, REP15, OAS2, STUM, MGAT4C, ESRRG, PCDHGB5, TRIM31, HSPB7, GPR137B, NSG2,
CASP1, SPDEF, SLC25A18, DNASE1L3, TRIM72, C1QL1, SYTL2, ZBTB16, ABAT, CDH6, ETNPPL, GCG, THBS4, TFCP2L1, ST6GALNAC6, ALDH3B2, TLR3, STAT1, CD79B, SH3BGR, CRHR2, VSTM2L, MXD1, RGN, INPP5J,
CD19, GPC6, ANKRD35, EMP1, NXPE2, GUCY2C, HPGD, HSD11B2, MYOT, PNMA2, ACOT4, TSTD1, EFHD1, CREB3L3, IGHD, DBP, MPP4, TMEM236, PRSS56, CSRNP3, ACOD1, SLC1A6, CDX2, CYP46A1, IGHG2,
SLFN5, HHIP, OMD, VIPR1, GBP3, ASPHD2, PLEKHG4, IFIT1B, CH25H, FER1L4, DNM1, ADAM23, GHRL, KLRC1, SCNN1G, TMEM178B, SLC52A3, PSORS1C2, VWA7, GBP4, ABCC6, MEP1B, RYR3, AADAC, HSD17B13,
HIF3A, PSG8, LGALS3, DMGDH, RADIL, CELF5, CHRNA2, RGS9BP, SLC9A2, ATOH1, NCCRP1, CCN3, ATCAY, KLK10, DHX58, STYK1, ABCC8, CXCR5, SAMD15, B3GNT3, ADTRP, P2RX5, HYDIN, RTP3, PSG1,
CCDC63, TNFRSF13C, TESPA1, CLCA1, HSH2D, CIDEC, CHRM4, ZAN, TRIM15, TAP2, IGKV3D-20, BAIAP3, TSPAN8, GALNT9, CLSTN2, RUMY3, SLC13A2, UGT1A1, IFIT2, GFRA2, STX19, CHST4, TAGAP, PTGDR2, IQGAP2,
TRIM6, CR2, CNTN5, L1CAM, DNAH5, HMCN1, BATF3, CAPN12, THNSL2, RSAD2, CSPG5, RNASEL, TUBAL3, GALNT17, NAALADL1, RNF213, RAB27A, TNFRSF8, EIF4EBP3, PYCARD, RSKR, CCR4, CEACAM20, IFNG, MXD3,
CST7, STRIP2, ATP10D, CAPN13, PPP1R14D, CD163, SLC9B1, SLC24A3, FAM89A, ADAMTS13, LGR6, CCDC68, CDHR4, DTX3L, TLL1, IL12RB1, ACTN3, HMGA2, SOCS1, SYT7, CRYBG2, COLEC11, ULBP1, OGN, BMP3,
TSPEAR, COL6A2, SYN2, VSIG1, CASS4, MEG3, SPIB, IRF7, BANK1, KLRC4, SLC6A14, CNNM4, DOCK3, PTPRR, UNC5B, PMCHL2, CEACAM5, GALNT5, RASGRF2, LPAR4, IGKV3-11, IGKV3D-7, PLA2G10, GLOD5, YJEFN3,
PGLYRP2, GBP1, KRT36, NR3C2, RAB9B, MAG, AZGP1, GRAP2, UBE2L6, SRD5A2, POFUT3, FGF12, VSTM5, PFKP, VPREB1, SLC44A4, DKKL1, SLC5A8, SOWAHB, HOXD4, KCNIP3, SP8, KCNA6, SULT1A1, STX1B,
CDK5RAP1, SCN2B, CAPN9, ALPK2, DCAF12L2, M1AP, ACER1, SLAMF8, TTC21A, TNXA, CALHM6, RBP2, FKBP5, TSTD3P, ESPNL, FAM162B, RUMY4, RUMY2, ATP12A, FKBP1B, IGHV2-26, GNB3, TUB, SLC16A5, SYNE3,
MYO1A, GIMAP4, GSTA3, IFIH1, NMUR2, TRPM1, GJD3, CRNN, HEPACAM2, SYTL3, IRF1, FAM107A, TNFSF14, GPR174, DNAAF1, RIMS4, SLC9A4, PAX5, MGST3, SMIM24, DPT, SKAP1, CHGB, IL27RA, PCOLCE2,
MLPH, AWAT2, DUOXA2, PSG3, TIMP4, BPIFB1, MESP2, PCDHA4, ADCY2, CMPK2, KLRG2, BRINP2, TRAFD1, ULBP2, NRAP, CORO6, GIPC2, C2CD4B, ISG15, ZMYND12, KCNA2, XPNPEP2, SLC5A5, MX2, PTPRN2,
RRAGB, SYT13, CYP2S1, KLF4, GCHFR, STARD6, FCMR, KRT83, GPM6A, SACK1F, MS4A1, DCST2, RTL8B, FSD2, TMEM255B, CADPS2, INKA1, RUMY1, HSF2BP, SPATS1, ZG16, LGALS4, SYTL5, SMPDL3A, TRIM40,
CXCL11, SNED1, HCAR1, INSM1, CLRN3, PRKG2, BEX1, CYP4B1, KDM4F, MEOX2, HPD, TSSK4, SLC5A11, MFAP5, SLC6A8, SULT1C2, PRCD, ST3GAL4, BTBD18, GPR83, TLR1, TTLL6, TREX1, ETHE1, GRID2,
TMIGD1, PPP2R2B, TXK, LPL, PARP9, AICDA, FAP, PRKN, CASP7, C1QTNF9B, SP100, HOXD8, SLC28A2, LGI4, TREH, NR5A2, SPAG17, ADGRG7, NCR1, PKHD1, IGFBP6, SAA1, FOXN1, PER1, TMEM238L,
POLR2K, SPINK1, BEST2, IGKV3D-15, ELFN2, B3GNT6, HKDC1, GDPD2, KRT84, KREMEN2, CRACR2A, FGF13, SIT1, SORCS1, TTC22, NLRC5, SSTR1, FAM13A, CCL5, HOXB5, CCR8, TCEAL5, KCNT1, RHBDL2, PMCHL1,
PKHD1L1, RTN4R, TM6SF2, TTC9B, TACR1, SELENBP1, TCF21, BTNL9, SLC5A9, GLI1, SLC17A8, IGHM, KLF8, VWA5B2, TRPV3, IGKV3-7, PPARGC1A, UBA7, SAMHD1, PIR, COL6A5, TNNT1, SNAP91, PPIL6, CCR6,
IDO1, MATN2, NUDT19, TMEM163, S100A13, CD38, DMBT1, ACTN2, IGHG4, TBC1D2, ARSI, ADGRD1, INSL6, FABP2, LRRC74B, CDHR2, PLA2G4F, CDH22, GPR160, PLA2G12B, CYP27B1, IL12RB2, LRRN4CL, LPAR3, TLDC2,
DMP1, SSC4D, SLC4A4, FNDC9, RELN, ANKRD63, CD22, PGM5, PRR9, FAM3B, SYTL1, SLC45A1, PSMB10, SFXN4, IL22RA2, RIMBP3, TAP1, LHX2, AGPAT4, KCNK6, NTNG1, PGPEP1L, IGHG1, PCDH9, AVPR1A,
CORO2A, PCDHGA5, CTSW, RARRES1, CLNK, KLK1, DRD3, SFMBT2, SP110, TFF3, ABCC3, TMEM139, PPM1N, DLL1, TGM5, XAF1, HSD3B2, HOXD13, BTBD8, S1PR4, MYO15B, SAA2, ENO3, SRARP, FOLR3,
SLC26A3, GSTM2, ULBP3, IFI35, KLHDC8A, HAAO, SVOPL, DIPK2B, GJB5, VWA3B, AVPR2, ZGLP1, IL21, MGLL, ASB14, PCK1, SVEP1, IGF2BP1, CD4, LPO, PRKCQ, FAM217A, RTL1, ADAMTS15, CHRNA10,
HEPH, PCDH20, IL22RA1, RSPH10B, KCNK3, SULT1A3, PARP14, CDX1, KCNH4, HOXD12, SPATC1, LENG9, PP2D1, PHOX2A, NT5C1A, ST8SIA5, P2RY4, SLC5A7, NPAS2, SLC46A1, POLN, LYPD8, CYP8B1, CDHR1, MUC5B,
SLC10A6, SSTR3, RSPH10B2, P3H2, PPP1R14A, KBTBD13, SCN3A, TATDN3, APOB, GUCA1B, ALDH1A1, COX7A1, SLC8A3, CDS1, IGKV3OR2-268, PMP22, MAOA, CPXM1, DEPDC7, OMP, IFI44, LIPK, VEGFD, CCSER1, PRSS41,
RHBDL1, TCAP, SEMA3D, MAPT, ACHE, ARHGEF37, GSTK1, ALPL, NECAB3, PLS1, FEZ1, TSPAN1, TRPV1, B3GALT5, WSCD2, ABCA6, PLTP, LRIT3, GLYCAM1, NKG7, NDRG2, SYBU, FFAR1, SLC8A2, KIF6,
CD74, GAL3ST2, TNXB, TNFSF15, INSL5, NCAM1, ANGPTL1, SHCBP1L, TRIB3, SCT, CEACAM7, CILP, COL6A3, XKR9, WNT4, ANKDD1B, LY75-CD302, GML, PTGFR, RHOF, MAGEH1, KY, SPATS2L, CPZ, FRMD3,
CCL8, SDCBP2, PHGR1, AKT3, PABPC1L, ENKUR, GGT6, RIMBP3C, CD8A, YBX2, CXCL13, HERC6, GK2, ABCG2, HSD17B2, SLC6A7, THEMIS, ERICH4, CNNM1, MUC13, PRSS53, CWH43, GBP2, HEPACAM, HSPA12A,
ITK, STMN3, LYPLAL1, FXYD4, PIANP, KBTBD11, TMEM37, CLDN1, MPTX1, SCN2A, SRPX, PDE9A, APBA2, CELF6, C1QTNF7, PAX2, CCDC87, GSTA5, PSG6, AMPH, PTPRCAP, EOMES, RAB15, XCL2, MMP24,
ALDH1L2, SCNN1A, HAO2, C4B, CXCL10, ABCA13, MPIG6B, MBOAT1, CD160, NLGN3, ST8SIA1, FOLR2, TIPE3, MYO16, GPR21, KRT35, AQP4, SV2C, MSMP, B3GNT4, ADAMTSL2, LAG3, SCG3, EDN3, SYNGR3,
IFIT1, SQOR, FMO1, LTC4S, NUGGC, HSF5, SCIN, TMEM92, PCP4, GRIK4, VWA3A, C6, PLA2G2A, FHL5, SEMA4G, C4A, KCNK7, ASB11, CHD5, NIPAL1, GSTA1, IGLON5, UPP1, LPAR1, CIMIP2B,
TRIM21, CEACAM6, DRAXIN, KCNN3, FA2H, AHNAK, KRT20, RILP, CAV3, SULT1B1, BGLAP, KRT78, APOA2, TMT1B, SYP, ITIH2, PDE2A, PCDHA9, HOXD11, RAB42, CHST8, TNFSF10, CHAC1, HOXD10, TSC22D3,
GBP7, DCST1, MTUS2, PRKAA2, PYROXD2, PSMB8, HOXD9, IGHG3, CIITA, BCAS1, KDM4B, MAP2, KLRD1, TBX21, SLC15A1, LRRC19, ACE2, CAMK4, IZUMO1, KDM4D, MGP, DEPP1, FLRT1, CCL19, HSBP1L1,
PRR5L, LIX1, MYBPC3, RASA4, GPR88, IL9R, PTK6, MAB21L1, IL5RA, B3GNT7, RSPO1, PLA2G2E, CLIC5, ACSM3, SETBP1, PDE4C, FGFBP1, GCSAM, HIGD1C, SLC10A5, PCDH15, SLC17A9, SH3GL3, MMRN1, HSD3B1,
BNIPL, STAT2, CD2, C1QTNF9, PTPRH, PLUT, GBP5, MCHR1, THRB, RETNLB, MACROD2, MALL, AASS, MS4A18, VDR, UBD, CXCL9, GSTA2, PPP1R3C, CNGA3, CDNF, LINGO4, ICOS, APOC2, WNT9A,
TRPM6, UMAD1, ALOX15, DNAAF4, S100A3, CHST10, XCL1, LY75, SLC17A2, KRT75, LY6G5B, CADM3, TTYH1, MUSK, TAT, CMA1, HAPLN3, DSG4, OAS3, PET117, TSPAN11, CRIP1, DUOX2, ADGRB1, PTGER3,
RORC, ADGRF1, TREX2, EFCAB8, WFDC2, CD3G, MUC2, SLC51B, NR1H4, GALNT12, KRT39, APOL6, CIDEB, CHRM1, SLC6A4, EBPL, DPEP1, RAB11FIP4, SLC16A7, C2CD4A, RAB19, PFKFB1, ATP2A1, TCF7L1, CEACAM1,
LAT, DLK1, CD180, SGK2, ITIH5, EHHADH, PARP12, FOXP2, IGKV3-20, ASCL4, ATP6V0A4, CEACAM18, TMEM45B, ADGRA1, CCDC85A, CLDN14, ITIH3, B4GALNT3, MAP7D3, FCGBP, AQP8, IFIT3, MAOB, MYO1H, CYP7B1,
ANO7, EFEMP1, CHGA, NOS2, KCNG4, CEACAM16, PTPN22, FOXD2, SAMD9L, HOXB6, BATF2, BTNL2, LRRC36, RTL8A, TCEA3, ADCYAP1R1, MST1L, P2RY13, TMEM117, NXPH3, RTL8C, MX1, TCEAL3, PSG9, THRSP,
KDM4E, CCDC160, GCNT3, SHOC1, CLEC3B, HES7, CASP14, MUC16, CRYL1, CACNA1I, DCAF12L1, COL6A1, MAJIN, VSIG4, LRRN3, SLC2A9, KCNMA1, TPBGL, HTR4, TMC5, CRTAM, PLAC8, MST1, CD274, PDE6H,
PSG4, GNA14, INSC, VSTM4, IGKV3D-11, GPRC5A, C2, MYL4, SLC25A31, FAM131B, RGS13, ITGA11, RAB3B, RAB37, FUOM, SLC26A8, PLGRKT, SLAMF1, CABYR, MLF1, CACNA1E, ARK2C, TCF24, TGM3, MS4A12,
CGREF1, CLDN8, EFNB3, CDHR5, MANSC4, PRDM14, ITPKA, C1QTNF3, PLA2G3, TRPC2, RTP4, KLHL10, KLRB1, TCEAL7, QPRT, GPIHBP1, CD109, FER1L6, FCAMR, ADAMTS14, CSMD1, OSR1, AFF3, GUCY1A2, SACK1E,
FABP6, SAXO4, NTRK3, CCL28, RASA4B, SPNS3, RD3, TPSG1, EPHX2, CPN2, BEX2, TTC36, CFAP157, RBFOX1, KRT33A, SULT1A2, STAG3, ITGAD, ATP2A3, KCNF1, HDHD3, DHRS9, SYT6, DDX60

Gene set: mouse CRC
